Organism: Homo sapiens
Source: Human Reference Atlas ASCT+B tables
Organ: thymus
References: https://doi.org/10.1126/science.aay3224; https://doi.org/10.1038/s41586-018-0345-2; Pearse G. Normal structure, function and histology of the thymus. Toxicol Pathol. 2006;34(5):504-14. doi: 10.1080/01926230600865549. PMID: 17067941.; https://doi.org/10.1080/01926230600865549; https://doi.org/10.3791/50951

Gene markers (10):
ANXA1, ANXA4, BMX, EPCAM, FOXI1, HEPACAM2, IRAG2, KRT18, KRT8, RASSF6

Protein markers (5):
CDR2- EpCAM(hi) DCKL1+ EpCAM+ CD45-

Cell type: medullary thymic epithelial cell type 4, thymus
Located in: thymus epithelium
